# Activated T cell, Eye

Organism: Homo sapiens
Source: CellMarker 2.0
Tissue: Eye
Condition: normal

Marker genes (1):
- CD69 (CD69 molecule): experiment (PMID 34584087)

Cell Ontology: CL:0000084
Papers: Multi-species single-cell transcriptomic analysis of ocular compartment regulons. Nature communications 2021 (PMID 34584087)
